# decreased adenylyl cyclase activity

Organism: Schizosaccharomyces pombe
Source: PomBase single-locus phenotype annotations

A molecular function phenotype in which the observed rate of adenylyl cyclase activity is decreased.

Genes whose perturbation gives this phenotype (1):
- cyr1 (adenylate cyclase): git2-61 (amino_acid_mutation, Not assayed or wild type, Enzyme assay data) PMID:1849107; git2-13 (unknown, Not assayed or wild type, Enzyme assay data) PMID:1849107

Identifier: FYPO:0001868
Synonyms: decreased adenylate cyclase activity; reduced adenylyl cyclase activity
Parent terms: is a decreased catalytic activity; is a abnormal adenylyl cyclase activity
